# sterol sensor activity

Organism: Schizosaccharomyces pombe
Source: Gene Ontology annotations
Aspect: molecular function
Evidence codes: TAS traceable author statement

Binding to and responding, e.g. by conformational change, to changes in the cellular level of a sterol.

Genes annotated directly (1):
- hmg1 (3-hydroxy-3-methylglutaryl-CoA reductase Hmg1): enables, TAS PMID:16270032

Identifier: GO:0032935
Synonyms: sterol sensing activity
Parent terms: is a lipid sensor activity
